# positive regulation of maintenance of sister chromatid cohesion

Organism: Drosophila melanogaster
Source: Gene Ontology annotations
Aspect: biological process
Evidence codes: IMP mutant phenotype

Any process that increases the extent to which the association between sister chromatids of a replicated chromosome is maintained.

Genes annotated directly (1):
- Haspin (haspin): involved in, IMP (happens during mitotic interphase) PMID:32750047

Identifier: GO:0034093
Parent terms: is a regulation of maintenance of sister chromatid cohesion; is a positive regulation of sister chromatid cohesion
Regulates: positively regulates maintenance of sister chromatid cohesion
Child terms with annotated genes: positive regulation of maintenance of mitotic sister chromatid cohesion (1)
